# response to pH

Organism: Gallus gallus
Source: Gene Ontology annotations
Aspect: biological process
Evidence codes: IEA electronic annotation; IMP mutant phenotype; ISS sequence or structural similarity

Any process that results in a change in state or activity of a cell or an organism (in terms of movement, secretion, enzyme production, gene expression, etc.) as a result of a pH stimulus. pH is a measure of the acidity or basicity of an aqueous solution.

Genes annotated directly (2):
- HVCN1 (hydrogen voltage gated channel 1): involved in, IEA; ISS
- PTK2 (protein tyrosine kinase 2): involved in, IMP PMID:23393139

Further genes annotated to more specific terms (18):
SCNN1G SCNN1A ASIC1 KCNK9 GPR65 SCNN1D KCNK18 SCNN1B INSRR LGMN CHP1 HYAL1 GPLD1 ACER1 KCNK3 PKD2L1 GPR4 TRPV1

Identifier: GO:0009268
Parent terms: is a response to abiotic stimulus
Child terms with annotated genes: response to alkaline pH (2); response to acidic pH (12); cellular response to pH (17)
